Organism: Homo sapiens
Source: Enrichr library Enrichr Users Contributed Lists 2020
Set type: gene lists contributed by users
Resource: https://maayanlab.cloud/Enrichr

Genes (173):
MATN1, GJB3, DNASE1L3, CMA1, COLGALT2, LIPH, GLIS3, MMP16, S1PR5, SNED1, CHAD, SDC3, MATN4, TENM3, UCMA, MIA, BGN, SLC35E3, SUSD5, CHPF, SCIN, BCAT1, SLC41A2, WWP2, SOX9,
PPP1R1B, ALPL, P4HA1, UNC5C, RUNX2, SLC13A5, COL8A1, CHADL, GPD1, SGMS2, ELL3, PRKAR2B, COL11A1, CGN, TRPV4, PKD2, LRP1, PAPSS2, FGFR3, CPA3, ADAMTS3, COL11A2, SOX5, HSPG2, CYBRD1,
THBS3, COL12A1, SCUBE3, SATB2, ENPP1, OLFML2B, COMP, INSRR, IRX1, PLIN1, SLC39A14, MGP, SLC8A3, SLC38A3, NCMAP, SLC2A13, EPHA7, CFH, FAM110C, C1QTNF3, ENTPD3, LOXL3, ADIPOR2, RHPN1, CGREF1,
C4A, LIPE, C4B_2, ZFHX4, PLOD2, CSPG4, CFAP263, KAZALD1, PHOX2A, COL9A2, NUCB2, GREM1, S100B, PAM, FNDC3B, FN1, RNF223, CTHRC1, FMOD, FABP4, PKD1, ITGBL1, GCAT, ECM2, ATP13A4,
APOC1, CCPG1, DGAT2, ITGA10, DOK1, PEG3, FKBP10, TFCP2L1, GPC6, CPXM2, FAM180A, XYLT1, HAPLN1, TBX5, COL27A1, PCOLCE2, KLK9, ACSL1, ADIPOQ, MADCAM1, SCRG1, DAPL1, PRSS35, GSTM2, PRAF2,
ITIH4, PANX3, CERCAM, CGNL1, COL16A1, CLEC3A, COL9A3, TIAM2, PELI3, TGFBI, ACAN, SDK2, COL9A1, SLC1A1, COL1A1, C4B, EPYC, KDELR3, MATN3, TNC, PRG4, CLEC11A, MAB21L2, FOXC1, KERA,
TRPM1, THBS1, MRC2, A2M, KCNA6, COL2A1, SYNPO, CRISPLD1, SERINC5, DKK3, CHST11, LOXL4, CRTAP, AVIL, IL17RE, EDIL3, ITGA11, LRRC75B, KCNMA1, MAL2, PRELP, CREB3L2, CD276

Set: Bone vs Muscle in Mus musculus
